Organism: Homo sapiens
Source: Harmonizome dataset GO Biological Process Annotations 2025
Set type: biological process
Association: gene-biological process associations from curated gene annotations
Measurement: association by literature curation

Genes (14):
CXCL13 CCR7 CD55 ZP4 ZP3 CD59 SUSD4 SPNS2 C1QBP CR1L PHB2 GATA6 CFH FCGR2B

Gene list: regulation of humoral immune response
Any process that modulates the frequency, rate, or extent of a humoral immune response. (Gene Ontology, GO_0002920)
Link: http://amigo.geneontology.org/amigo/term/GO:0002920
